# KBG syndrome

Organism: Homo sapiens
Source: Rat Genome Database disease ontology annotations
Evidence codes: EXP inferred from experiment; IAGP association of genotype and phenotype; ISS sequence or structural similarity

A syndrome that is characterized by short stature, moderate to severe degrees of mental retardation, developmental abnormalities of the limbs, bones of the spine (vertebrae), extremities, and/or underdevelopment of the bones of the skeleton.

Genes annotated directly (6):
- ANKRD11 (ankyrin repeat domain 11): EXP from CTD; IAGP from ClinVar; IAGP from OMIM; 33 more
- COL2A1 (collagen type II alpha 1 chain): IAGP from ClinVar PMID:25741868
- KAT6B (lysine acetyltransferase 6B): IAGP from ClinVar PMID:25741868
- SETD5 (SET domain containing 5): IAGP from ClinVar
- TBX1 (T-box transcription factor 1): IAGP from ClinVar
- TTF2 (transcription termination factor 2): IAGP from ClinVar PMID:25741868

Identifier: DOID:14780
Synonyms: KBGS; Short stature, characteristic facies, macrodontia, mental retardation, and skeletal anomalies
Parent terms: is a spinal disease; is a bone development disease; is a intellectual disability; is a syndrome; is a Facies; is a Multiple Abnormalities; is a Tooth Abnormalities
